Organism: Homo sapiens
Source: Harmonizome dataset Pathway Commons Protein-Protein Interactions
Set type: interacting protein
Association: protein-protein associations from low-throughput or high-throughput protein-protein interaction data
Measurement: association by data aggregation

Genes (232):
HAX1 HSPD1 AUP1 LETM1 SCCPDH RAB14 SPAG5 DDOST TOR1AIP1 RPL3 SRP68 LRPPRC MED17 AFG3L2 ATP1B3 RDH13 HADHA TIMM50 TFRC PYCR2 ACSL4 MON2 RUVBL1 IPO8 ATR
LARGE2 RAB11A MED16 PTPN1 CYP51A1 MED25 KPNA2 PTOV1 TUBA1B SCAMP3 DYNC1LI2 ATP5F1B SPTLC1 ATAD3B AKAP8L HLA-C CDK19 RPL14 PGRMC1 PSMC6 SLC25A3 MED29 GCN1 ATP5PO MED14
GDPD1 GLUD1 HSPA8 DHRS7 DHRS7B DYNC1I2 SLC7A5 PPP6C HEATR1 MED23 PGRMC2 FBXO6 SRPRB YWHAZ TBCD CAD NDUFS3 HACD3 RAB6A HSD17B12 BCAP31 MED9 DYNC1LI1 TMED9 MED15
ATP1A1 HSPA1B SMC3 TMEM161A YWHAG NCLN LARGE1 TUBB4B PRKDC TRIM28 SCFD1 APMAP OSBPL8 PGAM5 UNC45A NLRX1 CANX SMC1A ACSL3 MOGS ESYT1 WRNIP1 ATP2A2 POLR2A MED4
CLCC1 CSTF1 MED20 MED8 TRAFD1 DHCR7 YME1L1 RTN4 CLPB SRP72 RAD23B RAI14 HNF4A YWHAQ NOP58 RDH11 ARL8B OMD ACAN MTX1 DDB1 SLC25A5 GNPAT NIPSNAP1 DYNC1H1
COPB2 TUBA1C PIKFYVE YWHAB HUWE1 RAB4A PHGDH FMOD ESYT2 TNPO1 PRKAR2A FAR1 FDFT1 ATP5F1C VCP ATP2B4 ATAD3A MTDH MED12 STT3B VAC14 MED24 TM9SF4 SCO2 KLHDC2
NUP93 SEC61A1 LRRC59 OGN LMBR1 EMD HECTD1 ARFGEF1 TRAP1 CYB5R3 TMX1 MED26 TBC1D15 XPO1 CAPRIN1 SEC22B NUP210 CCNC UBC RAB5B CERS1 SPTLC2 DNAJA1 XPO5 GPAT4
CLPX DNAJA2 RAB2A KERA RFC3 RAB8A LUM UBE3C COPB1 LPCAT1 PPT1 YWHAE VAT1 FANCD2 FAF2 COPA EPHX1 POLR2B NDUFS2 PPP1CC TTI1 ARFGEF2 NSDHL CIP2A SACM1L
DDX20 COMT AGPS SLC3A2 CLPTM1 MDN1 ACSL1 DNAJB12 STT3A ATP5PB GOLGA2 TRIP13 SUCLA2 RAB5C TUFM IPO7 DPM1 MED13L HM13 TOMM70 NOMO1 RAB7A AIFM1 LMAN2 PRELP
MED27 MED13 RPN1 PTGES2 ALDH3A2 ATP5F1A NUP205

Set: B3GNT1
Link: http://www.ncbi.nlm.nih.gov/gene/11041
